# xanthinuria type I

Organism: Xenopus tropicalis
Source: Alliance of Genome Resources disease annotations
Evidence codes: IEA electronic annotation

A xanthinuria characterized by isolated deficiency of xanthine dehydrogenase that has material basis in homozygous or compound heterozygous mutation in the XDH gene on chromosome 2p23.

Associated genes (1):
- xdh (xanthine dehydrogenase): implicated via orthology, IEA based on XDH (Hsa)

Identifier: DOID:0070452
Synonyms: HEREDITARY XANTHINURIA TYPE 1; XAN1
Parent terms: is a xanthinuria
